DL-Thyroxine
Homo sapiens, DSigDB

Evidence: ChEMBL activity

Targets (3):
- HSD17B10 (hydroxysteroid 17-beta dehydrogenase 10): Potency 10000.0 nM
- ALDH1A1 (aldehyde dehydrogenase 1 family member A1): Potency 15848.9 nM
- ALOX15 (arachidonate 15-lipoxygenase): Potency 12589.3 nM
